transferase activity, transferring sulphur-containing groups
Caenorhabditis elegans, Gene Ontology annotations

Catalysis of the transfer of a sulfur-containing group from one compound (donor) to another (acceptor).

Identifier: GO:0016782
Parent terms: is a transferase activity
Child terms with annotated genes: sulfotransferase activity (36); CoA-transferase activity (3); sulfurtransferase activity (16); alkylthioltransferase activity (3)
Aspect: molecular function
Evidence codes: IEA electronic annotation

Genes annotated directly (1):
- scly-1 (Selenocysteine lyase): enables, IEA

Further genes annotated to more specific terms (58):
- mttu-1 (putative mitochondrial tRNA-specific 2-thiouridylase 1)
- lias-1 (Lipoyl synthase, mitochondrial)
- C05C10.3 (putative succinyl-CoA:3-ketoacid coenzyme A transferase, mitochondrial)
- chst-1 (Carbohydrate sulfotransferase chst-1)
- ZK1025.2 (sulfotransferase family protein)
- B0273.115 (Chitotriosidase-1)
- F49D11.6 (Carbohydrate sulfotransferase)
- sul-1 (Putative extracellular sulfatase Sulf-1 homolog)
- mpst-3 (thiosulfate sulfurtransferase)
- F17B5.4 (sulfotransferase family protein)
- F25E5.2 (uncharacterized protein)
- ZK1320.9 (Acetyl-CoA hydrolase)
- C31B8.9 (sulfotransferase family protein)
- F36D1.8 (Carbohydrate sulfotransferase)
- tut-1 (Cytoplasmic tRNA 2-thiolation protein 1)
- hst-3.1 (Sulfotransferase domain-containing protein)
- nmrk-1 (Molybdopterin synthase catalytic subunit)
- mpst-4 (Putative thiosulfate sulfurtransferase mpst-4)
- K06H6.5 (sulfotransferase family protein)
- mocs-1 (Molybdenum cofactor sulfurase)
- F56H6.13 (Carbohydrate sulfotransferase)
- nfs-1 (cysteine desulfurase)
- F01D5.10 (Carbohydrate sulfotransferase)
- moc-6 (Molybdopterin synthase sulfur carrier subunit)
- T24A6.16 (LisH domain-containing protein)
- hst-1 (Heparan sulfate N-sulfotransferase 1)
- hst-2 (Heparan sulfate 2-O-sulfotransferase hst-2)
- hst-3.2 (Sulfotransferase domain-containing protein)
- F55B12.2 (Carbohydrate sulfotransferase)
- acer-1 (Acetyl-CoA hydrolase)
- ZK1025.8 (sulfotransferase family protein)
- tpst-2 (Putative protein-tyrosine sulfotransferase)
- Y92H12BL.1 (TRAM domain-containing protein;Threonylcarbamoyladenosine tRNA methylthiotransferase)
- T27C5.12 (sulfotransferase family protein)
- F25B5.5 (CDK5RAP1-like protein)
- mpst-7 (Rhodanese domain-containing protein)
- C18B2.2 (sulfotransferase family protein)
- Y92H12BL.4 (MTTase N-terminal domain-containing protein)
- F56H6.4 (Carbohydrate sulfotransferase)
- F59D12.3 (Sulfotransferase domain-containing protein)
- tpst-1 (Protein-tyrosine sulfotransferase A)
- F49D11.3 (Carbohydrate sulfotransferase)
- vep-2 (Putative sulfotransferase vep-2)
- mpst-5 (thiosulfate sulfurtransferase)
- K07H8.8 (sulfotransferase family protein)
- F20C5.7 (uncharacterized protein)
- Y87G2A.16 (Carbohydrate sulfotransferase)
- moc-3 (Molybdopterin-synthase sulfurtransferase)
- F40C5.1 (Transposase)
- mpst-6 (thiosulfate sulfurtransferase)
- mpst-2 (Rhodanese domain-containing protein)
- ssu-1 (Sulfotransferase ssu-1)
- C54F6.3 (Carbohydrate sulfotransferase)
- T15D6.1 (sulfotransferase family protein)
- Y48G1BL.7 (Carbohydrate sulfotransferase)
- tut-2 (Cytoplasmic tRNA 2-thiolation protein 2)
- T09E11.3 (sulfotransferase family protein)
- mpst-1 (Putative thiosulfate sulfurtransferase mpst-1)
